# calcium ion export across plasma membrane

Organism: Caenorhabditis elegans
Source: Gene Ontology annotations
Aspect: biological process
Evidence codes: IBA biological aspect of ancestor

The directed movement of calcium ions from inside of a cell, across the plasma membrane and into the extracellular region.

Genes annotated directly (2):
- ncx-2 (Calx-beta domain-containing protein;Sodium/calcium exchanger membrane region domain-containing protein): involved in, IBA
- ncx-3 (Calx-beta domain-containing protein): involved in, IBA

Identifier: GO:1990034
Synonyms: calcium ion efflux from cell; calcium ion export from cell
Parent terms: is a calcium ion transmembrane transport; is a export across plasma membrane
